Organism: Sus scrofa
Source: Gene Ontology annotations
Aspect: molecular function
Evidence codes: IBA biological aspect of ancestor; IEA electronic annotation; ISS sequence or structural similarity

Genes annotated directly (1):
- SFTPD (surfactant protein D): enables, ISS

Genes annotated directly: enables, IEA (71):
- BCAS3 (BCAS3 microtubule associated cell migration factor)
- HS1BP3 (HCLS1 binding protein 3)
- PIK3C2B (phosphatidylinositol-4-phosphate 3-kinase catalytic subunit type 2 beta)
- SNX10 (sorting nexin 10)
- ING2 (inhibitor of growth family member 2)
- TOM1L2 (target of myb1 like 2 membrane trafficking protein)
- PXK (PX domain containing serine/threonine kinase like)
- MTM1 (myotubularin 1)
- SLC9A3 (solute carrier family 9 member A3)
- PIK3C2A (phosphatidylinositol-4-phosphate 3-kinase catalytic subunit type 2 alpha)
- HIP1R (huntingtin interacting protein 1 related)
- SNX30 (sorting nexin family member 30)
- RAG2 (recombination activating 2)
- SNX11 (sorting nexin 11)
- EXOC8 (exocyst complex component 8)
- SGK3 (serum/glucocorticoid regulated kinase family member 3)
- SNX29 (sorting nexin 29)
- SNX8 (sorting nexin 8)
- SNX17 (sorting nexin 17)
- SNX6 (sorting nexin 6)
- SNX22 (sorting nexin 22)
- INTU (inturned planar cell polarity protein)
- ZCCHC14 (zinc finger CCHC-type containing 14)
- PIK3C2G (phosphatidylinositol-4-phosphate 3-kinase catalytic subunit type 2 gamma)
- HIP1 (huntingtin interacting protein 1)
- TOM1L1 (target of myb1 like 1 membrane trafficking protein)
- ZCCHC2 (zinc finger CCHC-type containing 2)
- NCF4 (neutrophil cytosolic factor 4)
- PHF12 (PHD finger protein 12)
- ARHGAP33 (Rho GTPase activating protein 33)
- GGA1 (golgi associated, gamma adaptin ear containing, ARF binding protein 1)
- GGA3 (golgi associated, gamma adaptin ear containing, ARF binding protein 3)
- SNX31 (sorting nexin 31)
- STAM2 (signal transducing adaptor molecule 2)
- GGA2 (golgi associated, gamma adaptin ear containing, ARF binding protein 2)
- SNX21 (sorting nexin family member 21)
- NISCH (nischarin)
- SNX32 (sorting nexin 32)
- SH3PXD2A (SH3 and PX domains 2A)
- PASK (PAS domain containing serine/threonine kinase)
- SNX7 (sorting nexin 7)
- SNX12 (sorting nexin 12)
- HGS (hepatocyte growth factor-regulated tyrosine kinase substrate)
- STAM (signal transducing adaptor molecule)
- MYO1E (myosin IE)
- SBF2 (SET binding factor 2)
- SNX27 (sorting nexin 27)
- APPL2 (adaptor protein, phosphotyrosine interacting with PH domain and leucine zipper 2)
- SNX25 (sorting nexin 25)
- MITD1 (microtubule interacting and trafficking domain containing 1)
- ARHGAP32 (Rho GTPase activating protein 32)
- SNX15 (sorting nexin 15)
- NOXO1 (NADPH oxidase organizer 1)
- NUMA1 (nuclear mitotic apparatus protein 1)
- ITPR2 (inositol 1,4,5-trisphosphate receptor type 2)
- SNX24 (sorting nexin 24)
- MCF2L (MCF.2 cell line derived transforming sequence like)
- TOM1 (target of myb1 membrane trafficking protein)
- TULP3 (TUB like protein 3)
- RPS6KC1 (ribosomal protein S6 kinase C1)
- SNX4 (sorting nexin 4)
- PLD1 (phospholipase D1)
- SNX20 (sorting nexin 20)
- SH3PXD2B (SH3 and PX domains 2B)
- PLD2 (phospholipase D2)
- TLN1 (talin 1)
- FES (FES proto-oncogene, tyrosine kinase)
- SNX3 (sorting nexin 3)
- PXDC1 (PX domain containing 1)
- CCDC88A (coiled-coil domain containing 88A)
- NCF1 (neutrophil cytosolic factor 1)

Genes annotated directly: enables, IEA; IBA (10):
- SNX9 (sorting nexin 9)
- SNX18 (sorting nexin 18)
- SNX5 (sorting nexin 5)
- SNX16 (sorting nexin 16)
- SNX1 (sorting nexin 1)
- A0A287BPC4
- SNX19 (sorting nexin 19)
- SNX33 (sorting nexin 33)
- SNX2 (sorting nexin 2)
- SNX13 (sorting nexin 13)

Genes annotated directly: enables, IBA; IEA (6):
- ITPR3 (inositol 1,4,5-trisphosphate receptor type 3)
- PITPNM1
- SH3YL1 (SH3 and SYLF domain containing 1)
- PITPNC1
- C2CD2L (C2CD2 like)
- ITPR1 (inositol 1,4,5-trisphosphate receptor type 1)

Genes annotated directly: enables, IBA (10):
SNX14 ESYT1 PITPNB PARD3B PITPNA PLEKHF2 ESYT3 PARD3 PITPNM2 ESYT2

GO term: phosphatidylinositol binding
Binding to an inositol-containing glycerophospholipid, i.e. phosphatidylinositol (PtdIns) and its phosphorylated derivatives.
Identifier: GO:0035091
Synonyms: phosphoinositide binding
Parent terms: is a anion binding
